glutaminase deficiency
Homo sapiens, GenCC gene-disease validity submissions

Identifier: MONDO:0600001

Genes (1):
- GLS (glutaminase): moderate (autosomal recessive, Ambry Genetics); definitive (autosomal recessive, ClinGen) PMID:12963351 PMID:16641247
